# G protein-coupled serotonin receptor binding

Organism: Homo sapiens
Source: miEAA, miRPathDB GO Molecular function mature

microRNAs (1):
hsa-miR-181a-5p
